terguride
Homo sapiens, DSigDB

Evidence: PubChem bioassay activity

Targets (13):
- AHR (aryl hydrocarbon receptor): AhR Potency (uM) 32.2305 uM
- DRD1 (dopamine receptor D1)
- DRD2 (dopamine receptor D2)
- DRD3 (dopamine receptor D3)
- ESR1 (estrogen receptor 1): Potency 21.1317 uM
- HTR1A (5-hydroxytryptamine receptor 1A)
- HTR1B (5-hydroxytryptamine receptor 1B)
- HTR1D (5-hydroxytryptamine receptor 1D)
- HTR2A (5-hydroxytryptamine receptor 2A)
- HTR2B (5-hydroxytryptamine receptor 2B)
- HTR2C (5-hydroxytryptamine receptor 2C)
- NPY1R (neuropeptide Y receptor Y1)
- NPY2R (neuropeptide Y receptor Y2)
